Organism: Homo sapiens
Source: Rat Genome Database disease ontology annotations
Evidence codes: IAGP association of genotype and phenotype

Genes annotated directly (3):
- PALB2 (partner and localizer of BRCA2): IAGP from ClinVar PMID:25085752
- RB1 (RB transcriptional corepressor 1): IAGP from ClinVar PMID:25741868
- BMPR1A (bone morphogenetic protein receptor type 1A): IAGP from ClinVar PMID:25741868

Disease: B-lymphoblastic leukemia/lymphoma with ETV6-RUNX1
A B-lymphoblastic leukemia/lymphoma that is characterized by the presence of lymphoblasts that carry a translocation between the TEL gene on chromosome 12 and the AML1 gene on chromosome 21, (p13.2;q22.1). It results in the production of the TEL-AML1 (ETV6-RUNX1) fusion protein.
Identifier: DOID:0080645
Synonyms: B-ALL with ETV6-RUNX1; B LYMPHOBLASTIC LEUKEMIA/LYMPHOMA WITH T(12;21)(P13.2;Q22.1); B-lymphoblastic leukemia/lymphoma with t(12;21)(p13.2;q22.1); ETV6-RUNX1; B-lymphoblastic leukemia/lymphoma with T(12;21)(P13;Q22); precursor B lymphoblastic lymphoma/leukemia with T(12;21)(P13;Q22)
Parent terms: is a B-lymphoblastic leukemia/lymphoma
